Organism: Homo sapiens
Source: miEAA, miRWalk GO mature

microRNAs (29):
hsa-miR-26b-5p, hsa-miR-138-5p, hsa-miR-15a-5p, hsa-miR-9-5p, hsa-miR-18a-5p, hsa-miR-27b-3p, hsa-miR-375-3p, hsa-miR-122-5p, hsa-miR-484, hsa-miR-124-3p, hsa-miR-7-5p, hsa-miR-200c-3p, hsa-miR-340-5p, hsa-miR-584-5p, hsa-miR-103a-3p, hsa-miR-148b-3p, hsa-miR-24-3p, hsa-miR-203a-3p, hsa-miR-28-5p, hsa-miR-652-3p, hsa-miR-128-3p, hsa-miR-296-3p, hsa-miR-146a-5p, hsa-miR-224-5p, hsa-miR-193b-3p,
hsa-miR-16-5p, hsa-miR-1-3p, hsa-miR-19b-3p, hsa-miR-335-5p

microRNA set: GO0006939 smooth muscle contraction
